base-excision repair, gap-filling
Mus musculus, Gene Ontology annotations

Repair of the damaged strand by the combined action of an apurinic endouclease that degrades a few bases on the damaged strand and a polymerase that synthesizes a 'patch' in the 5' to 3' direction, using the undamaged strand as a template.

Identifier: GO:0006287
Parent terms: is a DNA metabolic process; part of base-excision repair
Aspect: biological process
Evidence codes: IBA biological aspect of ancestor; IDA direct assay; IEA electronic annotation; IMP mutant phenotype; ISA sequence alignment; ISO sequence orthology; ISS sequence or structural similarity; TAS traceable author statement

Genes annotated directly (5):
- Pcna (proliferating cell nuclear antigen): acts upstream of or within, IDA PMID:15177179
- Polb (polymerase (DNA directed), beta): acts upstream of or within, TAS PMID:10197627; TAS PMID:10655502; IMP PMID:15177179
- Pold1 (polymerase (DNA directed), delta 1, catalytic subunit): acts upstream of or within, IMP PMID:15177179 | involved in, IBA; IEA; ISO
- Pole (polymerase (DNA directed), epsilon): involved in, IBA; IEA; ISO
- Poll (polymerase (DNA directed), lambda): acts upstream of or within, ISA PMID:15177179 | involved in, ISS; IEA; ISO
